Alzheimer's disease (cognitive decline)
Homo sapiens, Harmonizome dataset GWAS Catalog SNP-Phenotype Associations

Link: https://www.ebi.ac.uk/gwas/search?query=Alzheimer's disease (cognitive decline)
Set type: phenotype
Association: gene-phenotype associations by manual GWAS curation
Measurement: genetic association by data aggregation from genome-wide association and other genetic association studies

Genes (41):
LOC100289673, BCAS3, BZW2, SPON1, CACNA1G, SAP30L, CTNNA2, ANKRD55, MYO16, CLMN, TGM6, CRADD, GPC6, FMN2, SP6, MOBP, CYCS, AFF1, SLC4A8, GABRG3, VAT1L, ANO4, SLC12A2-DT, ST18, PARVB,
STK32B, EXOC4, NKAIN2, PLPP4, NCS1, ARHGAP20, MEGF10, CSMD1, DMXL1, PRRC2C, ELMO1, HECW1, LIMS2, PLEKHG1, LOC390956, CAMK4
